cell communication involved in cardiac conduction (GO:0086065)
Mus musculus, miEAA, GO Annotations indirect mature

microRNAs (11):
- mmu-miR-7212-3p
- mmu-miR-466q
- mmu-miR-467f
- mmu-miR-16-1-3p
- mmu-miR-8118
- mmu-miR-144-3p
- mmu-miR-466f-3p
- mmu-miR-672-3p
- mmu-miR-153-3p
- mmu-miR-503-3p
- mmu-miR-669c-3p
